# tetracyclic triterpenoid biosynthetic process

Organism: Arabidopsis thaliana
Source: Gene Ontology annotations
Aspect: biological process
Evidence codes: IDA direct assay

The chemical reactions and pathways resulting in the formation of tetracyclic triterpenoid compounds, terpenoids with six isoprene units and 4 carbon rings.

Genes annotated directly (2):
- BARS1 (baruol synthase 1): acts upstream of or within, IDA PMID:17705488
- LAS1 (lanosterol synthase 1): involved in, IDA PMID:16445886

Identifier: GO:0010686
Synonyms: tetracyclic triterpenoid biosynthesis
Parent terms: is a triterpenoid biosynthetic process
